NANOGP8 (Nanog homeobox retrogene P8)
Homo sapiens, ChEA3 tissue library, breast

Content: genes co-expressed with the factor in samples of this tissue

Co-expressed genes (300):
MAGEA13P, OR10X1, FSHR, CTD-3073N11.7, IGKV3-34, IGKV3D-34, RP11-188P8.3, OR52L1, PKP4P1, RP11-861L17.2, AC073465.2, AC000362.1, TAS2R41, RP11-466G12.2, MYO5BP1, MTND1P31, RP11-575C1.1, AC005033.6, RP11-275A14.1, NODAL, PPP1R26P3, GNAI2P2, AC062016.1, AC084290.2, SLC35G6,
RP11-343C2.10, SLC7A15P, RP11-707E21.1, RP11-144M17.1, MTND5P3, RPL3P1, IGHV3OR16-12, RP11-63N3.2, RP11-129H15.1, SNX18P5, ABCC12, MYO5BP3, RP11-109L13.1, RP5-930J4.5, SNRPGP16, RP11-201K10.3, TEDDM2P, TSSK4, RPL36AP13, MTND2P25, FCF1P9, PPP1R26P5, RP11-311P8.2, RPL26P35, C3orf85,
RPL6P8, SUB1P4, DNAJC18, RP4-736I12.1, MYO5BP2, OR51B8P, SH2D6, TRBV7-1, HIC2, CORO7, RP11-775B15.3, EIF3IP1, LYZL6, OR1D4, IMPDH1P10, OR7E130P, PARD6A, RP11-597A11.3, RPL17P40, RP11-457D20.2, RP11-762J3.1, RP11-642D6.1, PPP1R26P1, SDAD1P2, AK6P2,
PEBP1P3, DNTT, RPL18P13, NACAP6, EQTN, LRRN4, RP11-107C16.2, KCNA4, RP11-337C18.4, FAM231A, AC139103.1, NBPF22P, IFFO1, RP1-209B5.2, ZPBP, SSU72P1, OR5P2, GLYCAM1, OR11H13P, UBAP1, IFT52, PNLDC1, GARIN3, OR7A11P, RP11-452K20.1,
RP3-492P14.2, RP11-166J22.1, RPL7P3, AC005943.2, TDGP1, HECA, UBE2H, SLC25A31, ASS1P2, RP11-1267H10.2, RP11-548N1.1, OR5BK1P, SLC9A3P1, CH17-128G5.1, MRPL42P6, KYAT1, NPAP1P4, NONO, DOK4, RP11-51C14.1, RP11-434H6.2, KCTD16, RPL30P1, MAP1LC3B, CTA-150C2.20,
RP11-294C11.8, S100Z, SPATA19, RP11-122L4.2, KRT18P26, LGALS13, RP11-448N11.3, OR5M9, FBP2P1, RP11-317B17.3, PRDM16, RP11-468N14.11, HAS1, RP11-632K21.6, RBM11P1, AC010967.1, OR4A9P, RP11-49C9.2, VPREB3, PTGER4P3, OR6M3P, AC068491.3, NR1D2, RP11-436J20.1, TMPRSS5,
RP11-694I15.7, RIMKLA, AC006366.3, MED29, CYP4F10P, RP11-325P15.2, SVOPL, LAT, SLC6A6, DUS4L, NDUFS5P4, GCNT1P5, FOXD4L1, DEDD, ZNF804B, PAX7, RP11-167N24.3, OR4M1, PCSK7, PSMC1P10, OR13C9, FADS2B, CYP2B6, LRGUK, KCNH4,
OR6U2P, DYDC1, PLPPR1, PSMC1P8, RP11-1152B5.1, BP-21201H5.1, GLULP5, MTCO3P8, ZNF487, GSTZ1, SLC26A11, PRF1, MTATP6P18, OR5M11, RP11-407P15.2, RSPH10B, FTHL18P, MPPED2, TACR2, ZNF764, RP11-654F3.1, AC213203.1, JCHAINP1, HSD17B3, NME9,
ZNF155, RP11-1070B7.1, DVL2, EXOC5, SNX18P12, FAM53A, GHRL, FOXD4L4, AC006026.1, NUDT2, FCGR2B, HMGB3P10, CATSPERD, MAML3, PRPH2, AC013268.4, RP11-114H24.4, CCDC73, OR52S1P, TIMM44, COXFA4P2, JMJD6, VN1R80P, CXXC1, FAM3A,
MTCO1P46, ACD, SUMO1P2, MTND4LP18, GARIN1B, GDF9, RP11-137F15.1, STAG3, LMO7DN, PLIN5, RP11-65E22.2, ABI3, RP11-142L1.3, OR10G1P, CTD-2146O16.1, RP11-400K9.2, ATXN3L, UBE2F-SCLY, CLDN34, NAT16, PRKCE, FHIP1B, RP11-126O22.7, TAF1L, BGLAP,
SLC7A13, FARSBP1, MTCO1P24, TAAR1, ADAM30, SPINK13, ARID3B, IGBP1P4, TMPRSS11B, CTNNA2, WBP1LP8, CASS4, RAB6C-AS1, PNLIPP1, RP4-814D15.1, RP11-321E2.8, QRSL1P3, SLC35E1, AC005281.1, NDUFB4P9, AC093107.7, FGF22, CNDP1, RP11-501H19.2, ULK4P1,
FAM209B, AC114755.3, CTD-2108O9.4, TRPC6P1, UBE2O, ADAD1P2, AC011998.2, UBTFL7, OR2J1, SF3A3P2, RP11-366M4.11, RP11-155N3.4, SIGLEC31P, AC073135.8, CICP6, RP1-249C1.1, ZNF402P, CTAGE16P, WBP2P1, CICP20, AC096582.8, CHST13, RSPH10B2, RP5-1046G13.2, IGKV1OR2-11
